Basal transcription factors
Saccharomyces cerevisiae, YeastEnrichr library KEGG 2019

Set type: genes taking part in a curated pathway

Genes (32):
CCL1 KIN28 NPL3 RAD3 SPT15 SSL1 SSL2 SUA7 TAF1 TAF10 TAF11 TAF12 TAF13 TAF14 TAF2 TAF3 TAF5 TAF6 TAF7 TAF8 TAF9 TFA1 TFA2 TFB1 TFB2
TFB3 TFB4 TFB5 TFG1 TFG2 TOA1 TOA2
